Organism: Homo sapiens
Source: TransmiR v3, ChIP-seq

Level 1: binding at a predicted promoter (40):
hsa-mir-4522, hsa-mir-4442, hsa-mir-146b, hsa-mir-580, hsa-mir-10399, hsa-mir-615, hsa-mir-4263, hsa-mir-6800, hsa-mir-640, hsa-mir-23b, hsa-mir-671, hsa-mir-564, hsa-mir-6857, hsa-mir-3188, hsa-mir-6077, hsa-mir-27b, hsa-mir-4784, hsa-mir-4530, hsa-mir-339, hsa-mir-4751, hsa-mir-10a, hsa-mir-219a-1, hsa-mir-12136, hsa-mir-33a, hsa-mir-8075,
hsa-mir-12128, hsa-mir-3185, hsa-mir-6081, hsa-let-7g, hsa-mir-4757, hsa-mir-4716, hsa-mir-6846, hsa-mir-6882, hsa-mir-24-1, hsa-mir-548v, hsa-mir-4999, hsa-mir-6806, hsa-mir-5188, hsa-mir-21, hsa-mir-3675

Level 2: binding at a promoter supported by high-throughput data (63):
- hsa-mir-1236
- hsa-mir-1273d
- hsa-mir-1289-1
- hsa-mir-1322
- hsa-mir-1537
- hsa-mir-1913
- hsa-mir-22
- hsa-mir-2278
- hsa-mir-3140
- hsa-mir-3146
- hsa-mir-3162
- hsa-mir-3177
- hsa-mir-320a
- hsa-mir-3677
- hsa-mir-3941
- hsa-mir-4444-1
- hsa-mir-4453
- hsa-mir-4512
- hsa-mir-4642
- hsa-mir-4657
- hsa-mir-4707
- hsa-mir-4720
- hsa-mir-4721
- hsa-mir-4727
- hsa-mir-4730
- hsa-mir-4749
- hsa-mir-4750
- hsa-mir-4782
- hsa-mir-4786
- hsa-mir-5091
- hsa-mir-544b
- hsa-mir-548al
- hsa-mir-548l
- hsa-mir-553
- hsa-mir-5584
- hsa-mir-583
- hsa-mir-588
- hsa-mir-589
- hsa-mir-6070
- hsa-mir-630
- hsa-mir-641
- hsa-mir-6514
- hsa-mir-6748
- hsa-mir-6785
- hsa-mir-6791
- hsa-mir-6807
- hsa-mir-6816
- hsa-mir-6819
- hsa-mir-6822
- hsa-mir-6831
- hsa-mir-6850
- hsa-mir-6852
- hsa-mir-6853
- hsa-mir-6855
- hsa-mir-6884
- hsa-mir-7106
- hsa-mir-7109
- hsa-mir-7161
- hsa-mir-761
- hsa-mir-7851
- hsa-mir-7974
- hsa-mir-940
- hsa-mir-943

Transcription factor: ZBTB12 (zinc finger and BTB domain containing 12)
